PRICKLE2-AS2
Homo sapiens, Enrichr library lncHUB lncRNA Co-Expression

Set type: genes whose expression correlates most with the named gene across public RNA-seq samples
Resource: https://amp.pharm.mssm.edu/lnchub/

Genes (100):
- ADAM20 (ADAM metallopeptidase domain 20)
- AFF4 (ALF transcription elongation factor 4)
- AGO3 (argonaute RISC catalytic component 3)
- ALMS1 (ALMS1 centrosome and basal body associated protein)
- ANKAR (ankyrin and armadillo repeat containing)
- ANKRD30A (ankyrin repeat domain 30A)
- ANKRD36 (ankyrin repeat domain 36)
- ANKRD36B (ankyrin repeat domain 36B)
- ANKRD36C (ankyrin repeat domain 36C)
- ASH1L (ASH1 like histone lysine methyltransferase)
- ATXN1 (ataxin 1)
- ATXN3L (ataxin 3 like)
- BAZ2B (bromodomain adjacent to zinc finger domain 2B)
- BDP1 (BDP1 general transcription factor IIIB subunit)
- BIRC6 (baculoviral IAP repeat containing 6)
- BLTP1 (bridge-like lipid transfer protein family member 1)
- BRWD1 (bromodomain and WD repeat domain containing 1)
- C11orf65 (chromosome 11 open reading frame 65)
- CACNB4 (calcium voltage-gated channel auxiliary subunit beta 4)
- CCDC7 (coiled-coil domain containing 7)
- CDR1 (cerebellar degeneration related 1)
- CEP350 (centrosomal protein 350)
- CHD2 (chromodomain helicase DNA binding protein 2)
- CHD9 (chromodomain helicase DNA binding protein 9)
- CPLANE1 (ciliogenesis and planar polarity effector complex subunit 1)
- DICER1 (dicer 1, ribonuclease III)
- DNAH7 (dynein axonemal heavy chain 7)
- ERCC6L2 (ERCC excision repair 6 like 2)
- FER (FER tyrosine kinase)
- GCNT7 (glucosaminyl (N-acetyl) transferase family member 7)
- GDAP2 (ganglioside induced differentiation associated protein 2)
- GPR52 (G protein-coupled receptor 52)
- HAPSTR1 (HUWE1 associated protein modifying stress responses)
- HECTD2 (HECT domain E3 ubiquitin protein ligase 2)
- HMBOX1 (homeobox containing 1)
- INO80D (INO80 complex subunit D)
- KCNRG (potassium channel regulator)
- KIAA0825 (KIAA0825)
- KMT2C (lysine methyltransferase 2C)
- LDHAL6B (lactate dehydrogenase A like 6B)
- LPP (LIM domain containing preferred translocation partner in lipoma)
- MAP3K2 (mitogen-activated protein kinase kinase kinase 2)
- MBD5 (methyl-CpG binding domain protein 5)
- MON2 (MON2 regulator of endosome-to-Golgi trafficking)
- MYSM1 (Myb like, SWIRM and MPN domains 1)
- NF1 (neurofibromin 1)
- NFAT5 (nuclear factor of activated T cells 5)
- NOTCH2NLA (notch 2 N-terminal like A)
- OCLM
- OR14A2 (olfactory receptor family 14 subfamily A member 2)
- OR1L4 (olfactory receptor family 1 subfamily L member 4)
- OR1L6 (olfactory receptor family 1 subfamily L member 6)
- OR52E4 (olfactory receptor family 52 subfamily E member 4)
- OR52E5 (olfactory receptor family 52 subfamily E member 5)
- OR52E8 (olfactory receptor family 52 subfamily E member 8)
- PBOV1 (prostate and breast cancer overexpressed 1)
- PHC3 (polyhomeotic homolog 3)
- POU5F2 (POU domain class 5, transcription factor 2)
- PRICKLE2 (prickle planar cell polarity protein 2)
- PRSS48 (serine protease 48)
- PURA (purine rich element binding protein A)
- RALGAPA1 (Ral GTPase activating protein catalytic subunit alpha 1)
- RC3H1 (ring finger and CCCH-type domains 1)
- RGPD5 (RANBP2 like and GRIP domain containing 5)
- RGPD6 (RANBP2 like and GRIP domain containing 6)
- RGPD8 (RANBP2 like and GRIP domain containing 8)
- SHPRH (SNF2 histone linker PHD RING helicase)
- SPATA31G1 (SPATA31 subfamily G member 1)
- SPDYE5 (speedy/RINGO cell cycle regulator family member E5)
- SYNE1 (spectrin repeat containing nuclear envelope protein 1)
- TAOK1 (TAO kinase 1)
- TAS2R13 (taste 2 receptor member 13)
- TAS2R19 (taste 2 receptor member 19)
- TAS2R3 (taste 2 receptor member 3)
- TAS2R30 (taste 2 receptor member 30)
- TAS2R31 (taste 2 receptor member 31)
- TAS2R4 (taste 2 receptor member 4)
- TAS2R46 (taste 2 receptor member 46)
- TAS2R50 (taste 2 receptor member 50)
- TNRC6B (trinucleotide repeat containing adaptor 6B)
- UBN2 (ubinuclein 2)
- USP34 (ubiquitin specific peptidase 34)
- UTRN (utrophin)
- VMP1 (vacuole membrane protein 1)
- VPS13B (vacuolar protein sorting 13 homolog B)
- VPS13C (vacuolar protein sorting 13 homolog C)
- WDFY3 (WD repeat and FYVE domain containing 3)
- WDR74 (WD repeat domain 74)
- ZBED6 (zinc finger BED-type containing 6)
- ZBTB20 (zinc finger and BTB domain containing 20)
- ZBTB37 (zinc finger and BTB domain containing 37)
- ZC3H6 (zinc finger CCCH-type containing 6)
- ZNF124 (zinc finger protein 124)
- ZNF407 (zinc finger protein 407)
- ZNF460 (zinc finger protein 460)
- ZNF483 (zinc finger protein 483)
- ZNF484 (zinc finger protein 484)
- ZNF518A (zinc finger protein 518A)
- ZNF782 (zinc finger protein 782)
- ZNF91 (zinc finger protein 91)
